Parabacteroides distasonis: curated Gene Ontology annotations
Source: UniProt-GOA
Evidence codes: EXP inferred from experiment

lacto-N-biosidase activity (molecular function, GO:0047403)
- HHO38_02500 (Lacto-N-biosidase/N-acetyllactosaminidase): enables, EXP PMID:39239753
